macula lagena
Danio rerio, ZFIN single-gene phenotypes, by affected structure or process

Portion of tissue that is a patch of thickened, pseudostratified epithelium in the inner ear, consisting of regular arrays of sensory hair cells interspersed with supporting cells.  The macula lagena develops from the posterior macula. In juveniles the macula lagena lies in a vertical plane covering most of the medial wall of the lagena.

Identifier: ZFA:0000116
Synonyms: maculae lagena
Parent terms: is a macula; part of lagena
Aspect: zebrafish anatomy

Genes whose perturbation gives this phenotype (1):
- trmu (tRNA 5-methylaminomethyl-2-thiouridylate methyltransferase): (has fewer parts of type hair cell) trmu<zf3047/zf3047> ZDB-PUB-180824-10
